# protein complex localization (GO:0031503)

Organism: Drosophila melanogaster
Source: FlyEnrichr library GO Biological Process 2018
Set type: genes annotated to a Gene Ontology biological process

Genes (14):
CG42366, CG6652, cos, dila, fu, IFT20, IFT46, IFT52, IFT54, IFT57, nompB, Nup44A, Oseg2, Ttc30
